GO term: BAT3 complex binding
Species: Gallus gallus
Database: Gene Ontology annotations
Description: Binding to a BAT3 complex.
Identifier: GO:1904288
Synonyms: Bag6 complex binding; BAG6-UBL4A-TRC35 complex binding
Parent terms: is a protein-containing complex binding
Aspect: molecular function
Evidence codes: IEA electronic annotation

Genes annotated directly (2):
- AMFR (autocrine motility factor receptor): enables, IEA
- USP13 (ubiquitin specific peptidase 13): enables, IEA
